Organism: Saccharomyces cerevisiae
Source: YeastEnrichr library GO Biological Process 2018
Set type: genes annotated to a Gene Ontology biological process

Genes (22):
- ATG8 (ubiquitin-like protein ATG8)
- BET1 (Bet1p)
- BOS1 (Bos1p)
- BUG1 (Bug1p)
- COP1 (coatomer subunit alpha)
- DSL1 (Dsl1p)
- EMP24 (Emp24p)
- GOS1 (Gos1p)
- MRS6 (GTPase-activating protein MRS6)
- SEC21 (coatomer subunit gamma)
- SEC22 (SNAP receptor SEC22)
- SEC23 (GTPase-activating protein SEC23)
- SEC26 (coatomer subunit beta)
- SEC27 (coatomer subunit beta')
- SEC28 (coatomer subunit epsilon)
- SEC7 (Arf family guanine nucleotide exchange factor SEC7)
- SHR3 (Shr3p)
- SOP4 (Sop4p)
- TRS20 (TRAPP subunit TRS20)
- TRS23 (TRAPP subunit TRS23)
- YIF1 (protein transporter YIF1)
- YPT1 (Rab family GTPase YPT1)

Set: SEC31
